# Tyrosinemia type 3

Organism: Homo sapiens
Source: Enrichr library Rare Diseases AutoRIF ARCHS4 Predictions
Set type: genes associated with a disease
Resource: https://amp.pharm.mssm.edu/geneshot/

Genes (200):
FGL1, CFHR1, HAO1, AADAC, GLYATL1, PRODH2, VTN, SLC27A2, SERPINA1, C9, TAT, C3, SERPINC1, HAO2, SERPINF2, RP5-966M1.6, ITIH4, ABCG8, ADIPOR2, ITIH1, ABCG5, ORM2, HGD, F9, APOH,
HMGCS2, AGXT, F7, CYP4A22, ENTPD5, SLCO1B1, CYP2C18, CYP2D6, SLC2A2, FTCD, FMO5, SLC10A1, TST, TF, P4HB, ITIH3, PON1, PROC, UGT1A3, ABCB4, PCK1, SLC25A47, BHMT, HNF4A, GNMT,
RBP4, A1CF, UGT2B4, C4BPA, POR, NAT2, GPT, ANG, PLG, AKR1C4, HPN, SLC28A1, APOA5, OTC, SHMT1, HGFAC, CFHR5, PKLR, APOC3, UGT1A4, FMO3, ACSM2A, LRRC59, GLYAT, APOC4-APOC2,
SLC22A7, EIF4G1, CYP2C8, UGT2B7, FGA, BHMT2, ADH1A, F11, CYP2B6, HPX, TMPRSS6, PCK2, CPB2, INHBC, SLC39A14, AZGP1P1, PCYT2, FURIN, ARG1, DCXR, ACY1, SDS, CFHR4, CPN1, HDGF,
ABCB11, HPD, AGT, AMDHD1, ACSM2B, ORM1, FGG, ACSM5, UGT2B10, TDO2, C8B, MOGS, CYP4A11, C2, APOC1, PGLYRP2, SAA4, F13B, CYP2A6, MASP2, CLUH, CFB, AFM, ACAA1, HRG,
DPYS, ALDH4A1, G6PC1, APOF, CFHR3, ALB, UROC1, CES1, APOC2, CFHR2, C4A, MAT1A, GLYCTK, CYP4F2, HPR, RBP5, ADI1, MST1, LONP1, ANGPTL3, FGB, F12, TFR2, AMBP, GCKR,
GBP7, HSD17B6, SLC38A3, F2, ADH6, ACOT12, ITIH2, PAH, GJB1, FCN2, PC, STEAP3, NR1I2, GYS2, RP4-608O15.3, EHHADH, CYP2E1, ASGR2, SERPIND1, CERS2, SEPHS2, AGXT2, SLC22A1, SEC16B, APCS,
MTND4P20, CYP2C9, SERPINA4, C6, HP, CYP8B1, KNG1, C5, MGAT4B, ADH4, LPA, OSGIN1, EPHX1, C3P1, BAAT, SLC4A2, ASL, MBL2, NR1H4, C8A, PLGLB2, ACOX2, SLC25A10, ADH1C, AOX1
